Organism: Homo sapiens
Source: Gene Ontology annotations
Aspect: biological process
Evidence codes: IBA biological aspect of ancestor; IDA direct assay

Genes annotated directly (8):
- IL2RG (interleukin 2 receptor subunit gamma): involved in, IDA PMID:18829468
- IL9 (interleukin 9): involved in, IDA PMID:24487305
- IL9R (interleukin 9 receptor): involved in, IDA PMID:8756628; IBA
- JAK1 (Janus kinase 1): involved in, IDA PMID:8756628
- JAK3 (Janus kinase 3): involved in, IDA PMID:18829468
- STAT1 (signal transducer and activator of transcription 1): involved in, IDA PMID:9535918
- STAT3 (signal transducer and activator of transcription 3): involved in, IDA PMID:9535918
- STAT5A (signal transducer and activator of transcription 5A): involved in, IDA PMID:10919676

GO term: interleukin-9-mediated signaling pathway
The series of molecular signals initiated by interleukin-9 binding to its receptor on the surface of a target cell, and ending with the regulation of a downstream cellular process, e.g. transcription.
Identifier: GO:0038113
Synonyms: IL-9-mediated signaling pathway; interleukin-9-mediated signalling pathway
Parent terms: is a cytokine-mediated signaling pathway; part of cellular response to interleukin-9
